CDX4 human tf ARCHS4 coexpression
Homo sapiens, Enrichr library ARCHS4 TFs Coexp

Set type: genes whose expression correlates most with the named gene across public RNA-seq samples
Resource: http://amp.pharm.mssm.edu/archs4

Genes (299):
ABHD12B, AC004556.1, AC012512.1, AC016577.1, AC226119.4, AIMP2, AL590763.16, ALG1L1P, ALKAL1, ALX1, ANKRD18CP, APEX1, APOO, ARHGEF35, ARSL, ART5, ATP5MC1, ATP5PB, AUNIP, AURKAIP1, B3GNT7, BCL2L12, BEX3, C12orf56, C13orf42,
C14orf119, C19orf81, C1GALT1C1, C1orf94, C1QBP, CACYBP, CCDC167, CCDC172, CCL26, CCNB1, CCNC, CCT2, CCT7, CD320, CDC123, CDC20, CENPN, CENPVL3, CFAP95, CHCHD4, CHEK2, CKS1B, CKS2, CLDN6, CNGA4,
CNMD, CNPY2, COX7B, CRIPTO, CRYGEP, CSTF2, CTD-2311M21.2, CTD-2537I9.19, CYC1, DBNDD1, DCAF13, DCPH1, DHFRP1, DIAPH2, DPPA2, DRG1, EBP, EEF1E1, EIF3K, EIF4EBP1, EIF5A, EMC4, EPHX3, ERCC6L, EXOSC3,
EXOSC4, EXOSC5, FABP5P1, FAM162B, FGF19, FOXD3, FOXH1, G3BP1, G6PC3, GAL, GCSH, GET1P1, GLIPR1L1, GLRX3, GMNN, GPC4, GPR3, GS1-257G1.1, GSTP1, GUCY2EP, H2AZ1, HDAC8, HHLA1, HLA-DPB2, HMGB3,
HOXA1, HROB, HSD17B10, IDH1, IFITM1, IFITM3, IGFALS, KRT18P21, KRT18P29, KRT18P58, KRTCAP3, L1TD1, LAS1L, LDHB, LIN28A, LOC102724560, LRRK1, LSM3, LSM4, MAD2L1, MAD2L2, MAGEB17, MCRIP2P1, MEA1, MFAP2,
MPST, MRPL13, MRPL14, MRPL15, MRPL32, MRPL34, MRPL58, MRPS11, MRPS18A, MRPS26, MRPS7, MRPS9, MRS2, MT-CYB, MT-ND4L, MTFP1, NANOG, NANOGP8, NDUFA1, NDUFA8, NDUFAB1, NHP2, NME1, NMNAT1P3, NMRK2,
NODAL, NOP16, NPBWR1, NQO2, NRN1L, NSDHL, NTHL1, NTS, NUDC, NUDT15, OSTC, OTUB1, PAK1IP1, PARK7, PBDC1, PDHA1, PDHB, PDPN, PEBP1, PELO, PHLDA2, PIM2, PIMREG, PIN4, PLK1,
PLS3, POLR3K, POMP, POP7, POU5F1, PPIL1, PRAC1, PRDM14, PRDX4, PRELID1P4, PRPS1, PSKH2, PSMA1, PSMA2, PSMA3, PSMA4, PSMA7, PSMB1, PSMB2, PSMB5, PSMB6, PSMB7, PSMC1P1, PSMC2, PSMC4,
PSMD10, PSMD11, PSMD14, PSMD7, PYCARD, QRFPR, RAB34, RAN, RASL11B, RBPMS2, RCHY1, REXO2, RHOXF1P1, RP11-15H20.8, RP11-240B13.2, RP11-277E18.2, RP11-474L23.3, RP11-506H20.2, RP11-536P16.2, RPL18A, RPL39L, RPS6P12, RPUSD3, RRP9, RTP1,
RUVBL1, SALL4, SCGB3A2, SDHD, SEMA6A, SEPHS1, SERPINB9, SET, SINHCAF, SKA3, SLC25A5, SLC7A3, SLIRP, SMIM20, SMN1, SMS, SNRNP25, SNRNP40, SNRPA1, SNRPB, SNRPC, SNRPD2, SNRPE, SNRPEP5, SNRPF,
SNRPG, SNRPN, SSBP1, SUMO1, TBX22, TBXT, TCEAL8, TCL1B, TENT5B, TFAP2C, THOC6, TIMCC, TIMM10, TIMM13, TIMM21, TIMM23, TIMM8A, TIMP4, TMEM11, TMEM125, TMEM147, TMEM160, TNFRSF8, TOMM5, TPTEP1,
TSGA10IP, TSPAN6, TSR2, TUBB8P11, UBE2C, UBE2T, UCHL1, UCHL3, UGP2, UMPS, UQCRH, VASH2, VPS25, VRK1, VRTN, WDR12, WDR43, WDR77, WFDC10B, WNT8A, ZIC3, ZNF648, ZSCAN10, ZWINT
